microRNA set: NAD-dependent protein lipoamidase activity (GO:0106419)
Species: Homo sapiens
Database: miEAA, GO Annotations indirect mature

microRNAs (8):
hsa-miR-195-5p, hsa-miR-103a-3p, hsa-miR-26b-5p, hsa-miR-148b-3p, hsa-miR-15b-3p, hsa-miR-15b-5p, hsa-miR-15a-5p, hsa-miR-16-5p
